Organism: Homo sapiens
Source: DGIdb

Targets (11):
- HDAC4 (histone deacetylase 4): TdgClinicalTrial
- HDAC2 (histone deacetylase 2): TdgClinicalTrial
- HDAC6 (histone deacetylase 6): TdgClinicalTrial
- HDAC11 (histone deacetylase 11): TdgClinicalTrial
- HDAC9 (histone deacetylase 9): inhibitor; TALC, TTD, TdgClinicalTrial
- HDAC8 (histone deacetylase 8): TdgClinicalTrial
- HDAC1 (histone deacetylase 1): inhibitor; CancerCommons, GuideToPharmacology, TdgClinicalTrial
- HDAC10 (histone deacetylase 10): inhibitor; GuideToPharmacology, TdgClinicalTrial
- HDAC7 (histone deacetylase 7): TdgClinicalTrial
- HDAC5 (histone deacetylase 5): inhibitor; GuideToPharmacology, TdgClinicalTrial
- HDAC3 (histone deacetylase 3): inhibitor; GuideToPharmacology, TdgClinicalTrial

Compound: PRACINOSTAT
